# ZCCHC8

Organism: Homo sapiens
Source: Harmonizome dataset Pathway Commons Protein-Protein Interactions
Set type: interacting protein
Association: protein-protein associations from low-throughput or high-throughput protein-protein interaction data
Measurement: association by data aggregation

zinc finger, CCHC domain containing 8.  (NCBI Entrez Gene Database, 55596)

Genes (874):
ABLIM1, ACACA, ACACB, ACLY, ACTA2, ACTB, ACTBL2, AGAP3, AGO1, AGO2, AGO3, AHCY, AIFM1, AIMP1, AIMP2, ALB, ALDH1B1, ALDH3A2, ALYREF, AMPD1, AMPD2, ANKLE2, ANXA2, APOBEC3B, APP,
ARAF, ARHGEF2, ASPH, ATAD3A, ATG3, ATG4A, ATG4B, ATG7, ATP1A1, ATP5F1A, ATP5F1B, ATP5F1C, ATXN2L, BAD, BAG2, BAG4, BAIAP2, BCLAF1, BEND5, BLTP3B, BMI1, BRAF, BRCA1, BUB3, C18orf32,
C19orf53, C1QBP, CAD, CALM1, CAMK2G, CAMKK1, CAPRIN1, CAPZA1, CAPZB, CAVIN1, CBL, CCAR1, CCDC6, CCT2, CCT3, CCT4, CCT5, CCT6A, CCT7, CCT8, CDC25C, CDC42, CDC42EP1, CDC5L, CDCA4,
CDK16, CDK17, CDK18, CELF1, CEP170, CEP170B, CFL1, CHERP, CHTF18, CHTOP, CIRBP, CIZ1, CKAP4, CKAP5, CKB, CLASP1, CLASP2, CLINT1, CLK2, CLTC, CLTCL1, CNBP, COL17A1, COLGALT1, COPB1,
COXFA4, CPSF1, CPSF2, CPSF4, CPSF6, CPSF7, CPT1A, CRTC2, CRTC3, CRYBG1, CSDE1, CSNK2A1, CSNK2A2, CSTB, CSTF1, CSTF2, CSTF3, CTNND1, CTPS1, CUL3, CYFIP2, CYLD, CYP2C8, DAP3, DARS1,
DAZAP1, DBR1, DCD, DDB2, DDX1, DDX17, DDX18, DDX20, DDX21, DDX23, DDX3X, DDX5, DDX56, DDX6, DENND1A, DENND3, DENND4A, DENND4C, DGAT2L7P, DHX15, DHX16, DHX8, DHX9, DIS3, DLAT,
DLD, DMAP1, DMTN, DNAJA1, DNAJC10, DNAJC7, DOCK11, DOCK7, DROSHA, DSG1, DSP, DYNC1H1, ECH1, EDC3, EEF1A1, EEF1A2, EEF1B2, EEF1E1, EEF1G, EEF2, EFTUD2, EHHADH, EIF3A, EIF3B, EIF3C,
EIF3D, EIF3E, EIF3F, EIF3G, EIF3H, EIF3I, EIF3K, EIF3L, EIF3M, EIF4B, EIF4E2, EIF4G1, EIF4H, EIF5A, EIF5A2, ELAVL1, EMG1, ENO2, EPB41L3, EPRS1, ERH, EWSR1, EXO1, EXOSC2, EXOSC4,
EXOSC5, F8, FAM120A, FASN, FASTKD2, FBL, FGFBP1, FIP1L1, FLG2, FLNC, FMR1, FOXK1, FOXK2, FOXO3, FUBP1, FUBP3, FUS, FXR1, FYCO1, G3BP1, G3BP2, GABARAP, GABARAPL2, GAPDH, GAPVD1,
GARRE1, GART, GEMIN5, GFAP, GIGYF1, GIGYF2, GMDS, GMPS, GRB2, GRIP1, GRPEL1, GRSF1, GRWD1, GSTP1, GTF2I, GTPBP10, H1-10, H1-2, H1-3, H1-4, H1-5, H2BC21, H4C6, HACD3, HADHA,
HADHB, HCFC1, HCFC2, HDAC4, HDAC5, HDAC7, HDLBP, HGS, HMGB2, HMGB3, HNF4A, HNRNPA0, HNRNPA1, HNRNPA2B1, HNRNPA3, HNRNPAB, HNRNPC, HNRNPCL1, HNRNPD, HNRNPDL, HNRNPF, HNRNPH1, HNRNPH2, HNRNPH3, HNRNPK,
HNRNPL, HNRNPM, HNRNPR, HNRNPU, HNRNPUL1, HNRNPUL2, HPSE, HSD17B4, HSP90AA1, HSP90AB1, HSP90AB2P, HSPA1B, HSPA1L, HSPA4, HSPA4L, HSPA5, HSPA6, HSPA7, HSPA8, HSPA9, HSPB1, HSPD1, HSPH1, HUWE1, IARS1,
IFI16, IGF2BP1, IGF2BP2, IGF2BP3, ILF2, ILF3, IQCB1, IQGAP1, IQGAP2, IQSEC1, IRS2, IRS4, JUN, JUP, KARS1, KCTD12, KEAP1, KHDRBS1, KHSRP, KIAA0930, KIAA1671, KIF1B, KIF1C, KLC2, KLC4,
KLHL12, KPNA2, KPNB1, KRT1, KRT10, KRT13, KRT14, KRT16, KRT2, KRT24, KRT27, KRT31, KRT32, KRT33B, KRT5, KRT6A, KRT6B, KRT71, KRT75, KRT78, KRT81, KRT85, KRT9, KSR1, KYAT3,
LAD1, LARP1, LARP4, LARS1, LDHA, LDHB, LGALS3BP, LIG3, LIMA1, LMO7, LRPPRC, LRRC47, LRRC59, LSM12, LSM14A, LSM2, LSM3, LSM6, LSM7, LTV1, LUC7L, LUZP1, MAP1A, MAP1B, MAP1LC3A,
MAP1S, MAP2K1, MAP2K2, MAP3K2, MAP4, MAP7, MAP7D1, MARK1, MARK2, MARK3, MARS1, MAST2, MAT2A, MATR3, MCCC1, MCCC2, MCM3, MCM4, MCM5, MDH2, MED1, MGME1, MICB, MIF, MKI67,
MOB4, MOGS, MOV10, MRPL11, MRPL12, MRPS11, MRPS14, MRPS18B, MRPS18C, MRPS2, MRPS22, MRPS23, MRPS27, MRPS28, MRPS31, MRPS34, MRPS35, MRPS7, MRPS9, MSH6, MTAP, MTDH, MTHFD1, MTHFD1L, MTMR12,
MTREX, MYCBP2, MYL6, MYO1B, NAA38, NADK, NAP1L1, NAT10, NAV1, NCKAP1, NCKIPSD, NCOA5, NEK1, NELFA, NELFB, NF1, NFKB1, NIPSNAP1, NIPSNAP2, NME1, NME2, NOA1, NONO, NOP53, NPM1,
NSMAF, NUCLEOLIN, NUDT21, NUFIP2, NUP214, NUSAP1, NXF1, OAT, OGT, PABPC1, PABPN1, PAK4, PARP1, PARP8, PC, PCBP1, PCBP2, PCCA, PCCB, PCMT1, PCNA, PDCD6, PDCD6IP, PDIA6, PDXK,
PEF1, PES1, PFKFB2, PHGDH, PHLDB2, PI4KB, PIK3C2A, PKM, PKP2, PKP3, PLEC, PLEKHA5, PLEKHA7, PLK1, PLOD1, PLOD3, PNN, PNPLA6, POFUT2, POLD1, POLDIP3, POLG, POLR1A, POLR1C, POLR1G,
POLR2A, POLR2B, POLR2C, POLR2D, POLR2E, POLR2H, POLR3C, PPA1, PPFIA1, PPFIBP1, PPHLN1, PPIA, PPIG, PPM1H, PPME1, PPP1CA, PPP1CC, PPP1R10, PPP2CA, PPP2CB, PPP2R1A, PPP2R1B, PPP2R2A, PPP2R2B, PPP2R2D,
PPP2R5C, PPP2R5D, PPP2R5E, PPP4C, PRDX1, PRDX2, PRDX3, PRDX4, PRDX6, PRKAR2A, PRKCI, PRKDC, PRPF19, PRPF3, PRPF31, PRPF38B, PRPF39, PRPF4, PRPF40A, PRPF6, PRPF8, PRR14L, PRRC2C, PRSS1, PSD4,
PSMA1, PSMB5, PSMB6, PSMC2, PSMC4, PSMC5, PSMD13, PSME3, PSPC1, PTBP1, PTBP3, PTCD3, PTK2B, PTPN13, PTPN14, PUF60, PUM1, PURA, QARS, R3HCC1, R3HDM1, R3HDM2, RAB11FIP1, RAB11FIP2, RAF1,
RALGPS2, RAN, RAPGEF6, RARS1, RARS2, RASAL2, RASSF1, RASSF5, RBBP6, RBM12B, RBM14, RBM15, RBM15B, RBM17, RBM19, RBM22, RBM25, RBM26, RBM27, RBM3, RBM39, RBM4, RBM42, RBM7, RBMX,
RBMXL1, RBMXL2, RCBTB1, RCC2, RECQL, RECQL4, REEP4, RFC4, RICTOR, RNF2, RNPS1, RPA1, RPA2, RPA3, RPL11, RPL12, RPL13, RPL14, RPL17, RPL18, RPL18A, RPL19, RPL21, RPL22, RPL23,
RPL23A, RPL24, RPL26, RPL27A, RPL3, RPL30, RPL31, RPL32, RPL35, RPL36A, RPL38, RPL4, RPL5, RPL6, RPL7A, RPL8, RPLP0, RPLP1, RPLP2, RPS10, RPS11, RPS12, RPS13, RPS14, RPS15A,
RPS16, RPS17, RPS18, RPS2, RPS20, RPS23, RPS24, RPS25, RPS26, RPS27, RPS27L, RPS28, RPS29, RPS3, RPS3A, RPS4X, RPS6, RPS7, RPS8, RPS9, RRP1, RRP12, RTCB, RTKN, RTRAF,
RUVBL1, RUVBL2, S100A10, S100A7, S100A8, S100A9, SACK1B, SAFB, SAFB2, SAMD4A, SAMD4B, SAMHD1, SART1, SDHA, SEC23A, SEC24B, SEC61A1, SEPTIN7, SEPTIN9, SERBP1, SERTAD4, SET, SETD2, SF3A1, SF3A3,
SF3B1, SF3B2, SF3B3, SF3B4, SFPQ, SGO1, SGO2, SGPL1, SH3PXD2A, SH3RF1, SH3RF3, SHKBP1, SHMT2, SHROOM3, SIK2, SIPA1L3, SIRT7, SKA1, SKA2, SKA3, SLC1A3, SLC25A13, SLC25A3, SLC25A5, SLC25A6,
SLIRP, SLMAP, SMARCC1, SMARCC2, SMC4, SND1, SNRNP200, SNRNP70, SNRPA1, SNRPC, SNRPD1, SNRPD2, SNRPD3, SNRPE, SNRPG, SON, SORBS1, SORBS2, SOX15, SOX2, SPATS2L, SPTAN1, SPTBN1, SQSTM1, SREK1,
SRGAP2, SRP14, SRP9, SRPRB, SRPX, SRRM2, SRRT, SRSF1, SRSF10, SRSF11, SRSF2, SRSF3, SRSF4, SRSF5, SRSF6, SRSF7, SRSF9, SSBP1, SSR4, STAM, STK3, STK4, STRAP, STRBP, STRIP1,
STRN, STRN3, STRN4, SUB1, SUGP2, SYMPK, SYNCRIP, SYNE1, TAF15, TANC2, TARDBP, TBC1D1, TBC1D22A, TBC1D22B, TBC1D4, TBC1D5, TCP1, TDRD5, TECR, TFAM, TFG, THOC1, THOC6, THRAP3, TIA1,
TIAL1, TIMM50, TMEM109, TMEM160, TMEM214, TMPO, TNPO3, TNRC6B, TOX4, TP53, TP53BP2, TPD52L1, TPR, TRA2A, TRAP1, TRIM21, TRIM25, TRIM28, TRIM29, TRIM32, TRIM41, TRMT112, TRMT6, TRMT61A, TSC2,
TSLIG3B, TTC28, TUBA1B, TUBA1C, TUBA3C, TUBA4A, TUBB, TUBB1, TUBB2A, TUBB4B, TUFM, TXN, TXNDC9, U2AF1, U2AF2, U2SURP, UBA52, UBC, UBE2L3, USP10, USP28, USP39, USP54, USP7, USP8,
VIM, VIPAS39, VPS33B, WDR33, WNK1, XRCC5, XRCC6, XRN2, YAE1, YBX1, YBX3, YLPM1, YWHAB, YWHAE, YWHAG, YWHAH, YWHAQ, YWHAZ, ZC3H15, ZC3HAV1, ZFP36L2, ZNF30, ZNF326, ZNF638

Link: http://www.ncbi.nlm.nih.gov/gene/55596
